PMC5263239-mmc2.xls-MV4 11 - MLL-AF4-Non-spreading Targets Gene Names 1985 Unique KMT2A
Homo sapiens, Enrichr library Rummagene transcription factors

Study: PMC5263239
Set type: gene sets mined from supplementary tables of open-access papers
Resource: https://rummagene.com/

Genes (1797):
LPXN TAX1BP1 DCAF6 BCL2 UNC50 GTF2I FAIM EPM2AIP1 IFI27L2 ACAT2 MGST1 DDX42 RPL23A PDE3B PUS10 ELP4 CHAMP1 POP1 RBM26 TXNDC9 PAXIP1 HCFC2 PDP1 POLR2B CRLF3
COPG1 HMGB2 EPC1 ABR GAB2 CTAGE15 RWDD2B DYNLL1 RAD9B RNF125 LIN54 MYBL1 HSPBAP1 STAU2 VPS35 SYNCRIP CBR3 KCTD9 HIGD1A DDX24 MIER1 BRF2 RFC4 CBX3 KCTD20
PLEC AP5M1 RC3H2 PLPBP MIA2 TYMS RARS2 GLMN PTBP3 NUP50 PRPF39 KIF11 TYW1B ITPRID2 TEX10 ZCCHC3 INTS10 RPRD1B EXTL2 XPO1 ZHX1 ACTRT3 ATE1 PITHD1 STN1
ERC1 RBBP4 ZNF438 WEE1 APH1B DDX46 GOLM2 RTN4IP1 SLC20A2 KCMF1 VPS26A CAAP1 CAB39 STIM2 FTSJ3 EIF4A2 GPR180 ZC3H14 CRKL ZHX2 TCHP BCL2L11 EIF3A NUDT16 IGHMBP2
JKAMP CTDSPL2 TGS1 TPD52 DYRK1A LRRC8B NIN CDCA7 FAM47E AFF3 TRIM37 NCAPG CLASP2 CAMKMT CPD RBKS HSPA14 MTIF2 SNRPA1 ZKSCAN8 RASA1 PDHX LEO1 SEH1L LETM2
MTG2 DRAM1 GPATCH11 MPC2 RASSF1 SETD5 TNFRSF10C ZNF217 RPL30 SCO1 TRIM25 PLEKHA2 ZC3H13 DMTF1 COQ10B CHD9 SRP72 P4HB ZFP36 TYW5 HNRNPU CSGALNACT2 N4BP2 CHORDC1 RBM7
SLC71A1 DPH5 DIS3 CHD1L SRSF7 ZBTB37 TICRR MRPL48 PIERCE2 FANCM RPRD1A ATM SLBP DHX58 CDKN2A MCM8 EXOC8 CRYBG3 FKBP3 SKA2 PHF10 CNOT11 INTS14 ANKRD42 ANKRD17
BMP2K PIBF1 SF3B1 UBXN2A PHC2 FOXP2 DIPK2A TMED2 BUB1 ATRN AUNIP ZBTB1 HNRNPA1L2 TAP1 HECTD1 DNAJC2 IRF2 PARP9 KDM5B HP1BP3 CHST11 ZNF644 GGNBP2 ZZZ3 TAMM41
SKA3 KDM6A RAB10 SLC20A1 MSRA TRAPPC8 NAA20 DDX50 NUAK1 ZNF740 BCAT1 REV3L ZBTB2 ELP2 DENND4A TRIP11 GLRX5 ATP5F1EP2 RIOK1 KBTBD3 NUDT15 WDR33 MBP RWDD1 INTS12
NCBP2AS2 RPAIN CNOT9 LRP12 H3-5 NME1 WDR7 PSMB1 PPP1R9B FBXL5 UIMC1 CEP19 HARS2 EXO1 PTPN22 MED17 PPAT SLIRP TMED5 DPM1 ADK TNFRSF10B SLC7A6OS HADHB BIRC6
FOXJ3 GRPEL1 NVL STOM ZBTB18 SIRT1 ORMDL1 MCMBP HOXA9 ZNF569 ATP5F1A ADAT2 DOCK11 ZMPSTE24 SERTAD2 CSAD MCM4 HDLBP ATP6V1B2 CST3 ETFDH LTC4S DNAAF2 MTOR TTI1
PDSS2 UBE2K CIP2A LACC1 LRRFIP2 TP53I13 CSTF1 CCNL2 RAD50 GIN1 CCNL1 SATB2 HNRNPA3 KNTC1 GSTO2 GEN1 PCID2 CD302 GLYR1 IPPK XPNPEP3 NUCB2 PBLD HHEX QKI
PLXNC1 TRIP12 BTF3 CKS2 MPHOSPH10 SUGT1 PRMT7 DCAF17 SLC35F5 TMEM165 MPHOSPH8 SNRNP25 RANBP9 PXT1 CPSF3 FAM133B EFR3A RAB6D MKLN1 LATS1 PSMG1 RIPK2 VWA8 ATP6V1A PPP1CB
PCLAF NUDT21 UBE2Q2 NDUFA2 KLHDC2 ARSK MTG1 WDFY1 ZNF707 WDR76 NME1-NME2 POLR1D TSHZ1 TRIM56 SELENOT TGDS CDS2 NFYA POLG2 SLC2A13 CHMP5 NUDT6 DUT RSL1D1 CPLANE1
GMCL1 WBP4 KBTBD2 RELCH STAM BZW2 CPSF6 KLF10 USP41P NFKBIZ PPP2R5E NOTCH2 RSPRY1 ATP2A2 ST8SIA4 MLC1 TAOK1 RAD51 POU2F1 DCAF7 ABCD2 RSBN1L PARP14 SRP54 ERAP1
STT3A SOS1 SMIM14 MTRR RPL10A FES ETF1 CDC42SE2 CEP83 ZEB2 DCAF10 CRTAP ATXN2 SKIC3 L3HYPDH CRB1 CCNA2 DDX20 MAPK1 SAV1 ERMARD PSMC5 RAB30 RNGTT WDR3
IQCB1 CIRSR PPP3CA ALKBH1 ESF1 IRX3 CCT8 KLHL21 TSC22D2 NCOR1 GNL3 MRNIP KARS1 FBH1 DNAJC9 TAB2 RBM25 PRPF40A DROSHA PAICS TAF9 UGDH HNRNPA1L3 MTREX PTPN6
RBM27 CYTH3 CDAN1 PRDM1 ARSG AIMP1 ALDH9A1 CDNF IMPA2 SHLD2 HNRNPH3 ANKRD12 RPLP1 TRIM14 NUFIP1 IRAK1BP1 MCU PSMA2 RNF111 EXOC5 POLE2 ARHGAP25 SELENOI ASCC3 HIRA
RPS6KB1 SDC2 CASP8AP2 PHF19 METTL21A NRIP1 IL6ST MIDEAS OGFOD1 SLC19A2 ITGB1BP1 TDG LIG4 RNMT RCSD1 RPS25 SMAD4 SRSF3 PIKFYVE F3 NGLY1 KIAA1958 HMGXB4 CHRAC1 SEPSECS
TM9SF3 OARD1 BTG1 AAMDC APAF1 GOLPH3 ZNF592 SPCS1 NDUFB1 TRAPPC6B CASP8 SLC25A32 MIMS1 BANF1 MAP4K3 MRPS18C ANXA4 ADGRF3 TP53BP2 NR3C1 CCP110 FAM162A RERE U2AF1 CTPS1
CAP1 MAP1LC3B2 PSMA6 GABPB1 TAF1D ATP6V1H MYL12B UBE2J1 YME1L1 FAM114A2 NME2 EPB41L3 CCDC18 PDE4DIP TRAPPC12 IFI27L1 NKTR EZH2 PTDSS1 TMEM68 LARP4 ID2 LAIR2 ZZEF1 RB1CC1
RAD1 SMAD3 DNAJC25 DHX29 ERI2 MAP3K20 JARID2 MRPL21 WDR26 CTR9 INTS13 PPID PTGER4 UBR4 SLC35E3 PPP3R1 RRM2B SRD5A3 MYNN ARID4B ACAD11 IFI27 GPT2 KMT2C BRIX1
CEP43 TTC23 RPL36A RETSAT CAD PPM1L ZNF841 PCCA AGMAT ZBTB25 ZNF518A ABCB10 SLC16A1 EIF5B PTGER2 BICD1 ITSN2 DIP2A RSL24D1 PUM1 ATP10A SFMBT1 TGOLN2 PRIMPOL HSD17B11
DTWD1 PARP10 YY1 SMC6 GLUD1 NCBP1 DIS3L ARHGAP26 SCRN3 NCBP2 UBE2D3 NEK9 MMP14 TZMP1 CANX SLC49A4 PDCD11 HSPD1 ZNF286B DIABLO UNC5C NEMF VDAC3 TBCK TAF13
RAB33B EIF3J FAF1 SEC22C RBM12B TMPO PRR11 GALK2 TUBGCP3 BTAF1 MSL2 RBM33 WTAP FGFR1OP2 UBTF CAGE1 FAM111A ACSL3 MTBP ZNF639 RASSF3 PPP4R1 SRSF4 UBA5 AMBRA1
SFMBT2 ZCRB1 CGGBP1 HNRNPA2B1 ATG13 RNF144B MAT2B CFLAR FAM133A INO80D NAPEPLD NME2P1 ADNP EIF4ENIF1 PDCD10 UBN1 PALM2AKAP2 PHF21A VPS54 G6PC3 ROPN1L DECR1 ST13P5 SGTA TRIP13
MGLL NOD1 ITPR1 SLC22A15 SMIM19 MCEE HECTD4 ATG3 WDR55 ZNF410 CDKN2AIP SUV39H2 HADHA SENP5 COPB1 CDC123 VCPIP1 CARD6 TBP HMX2 APBB1IP GTF2H5 METAP1D RNF34 MROH8
LSM14A FOSL2 DMXL2 KIF22 CAT SKIDA1 NXPE3 LRRC28 NDUFAF1 SC5D ZNF692 DNAJB14 CASP1 TP53INP1 MAP3K5 ZSCAN2 SS18L1 TMEM41B VCF1 MBD4 ADH5 HINT1 KIAA0825 FAM217B KCNE5
RAB5IF CCNA1 TNPO1 TRPM7 PIGL UBC HTRA2 NUFIP2 VDAC1 ASH1L CNEP1R1 TRIM24 EEF1A1P5 PIK3CG BRAP FLI1 CCSAP GIT2 TOP2B TRIM9 POFUT3 GANC PTPDC1 AGL NOP2
RUFY3 SLC3A2 AOAH ARID4A FBXL20 ZNF398 ZNF267 EXOSC4 RNF19B YTHDF3 SREBF2 ASB3 ANKMY2 LRRC27 PGM2 PTPRF EDEM1 ELF2 LIMD2 AFF1 GOLGA4 AP1S3 CEBPA HTR2B CDC50A
ITFG1 CCNI CTAGE1 RAB27B SERBP1 UBE2N SDCBP TTC7A MYCBP2 DPYSL2 NUP160 DDX31 CKLF H2AJ ELMOD3 TMEM50A ACACA PDK1 RAP1GDS1 DNAJA2 HNRNPF RUBCN CREB1 THAP12 PDE12
DZIP3 CBX1 RAB34 HERC1 DCUN1D5 MAD2L1 CYB5D2 IFT122 MDH1 ARPC2 CEPT1 PSTPIP2 COA5 MED13L TPR SLC7A6 SAR1B XPO5 VRK2 CPOX RMND5A MRPL32 RIMOC1 RAB20 SCAF11
SNRPA PTPN9 GDE1 SMAD5 GCFC2 ZNF800 TK2 SERAC1 PRORP RYBP TPP2 ARHGDIA CCNYL1 SLC30A6 RAP1BL FZD3 DNAJB9 SUMO1 TTC9C COA8 SEC24A CTAGE9 FGL2 DONSON XBP1
TRIM8 PCGF6 MRPL13 HPS4 GID8 TIFA CITED2 XPO7 SNTB1 MAML3 ZFC3H1 SRRD ABL1 TNFRSF10A ARPC5L TOR1AIP1 ATRIP GALC PEX3 BIRC2 KTI12 NOL7 EEF1A1 ABCD3 CTAGE4
MAPRE2 SYK RMDN2 CIAO2A CKAP2 ACTR3 SIAH2 RUNX3 UBR3 HNRNPD TRAPPC9 CEBPZ SOX4 MGME1 RAB6A DCLRE1B ORC6 PNO1 RBM15 ARL6IP1 DIDO1 AP4B1 PKN2 ZNF367 POM121C
CRAMP1 TOGARAM1 CEP350 RAD17 RAD51AP1 CCNYL2 CCNT2 CENPO TRIAP1 PAXBP1 YTHDC2 ABHD17B FBXO45 POMK SKP2 SRGN FLVCR1 USP34 TOPORS COPS4 MTMR6 MTO1 TFB2M SETD1B FAM47E-STBD1
AUP1 H2BC13 NNT HMX3 RPAP2 GEMIN5 CENPL HAUS1 CDKN2C PLEKHG3 BLOC1S6 SUPT3H FNIP1 DUSP6 P3H1 TMEM230 LEKR1 ZNF292 HMCES MXI1 PRDM2 DDX6 MTERF3 UCHL5 PDS5A
GNG5 TPGS2 NPAT PHTF2 LRCH3 POLH EXD2 GALNT7 GCNT1 UBE2NL TMEM60 HELB DEPDC1 FNBP1 EID2B METTL5 SDCCAG8 MRPL35 ALG5 CAND1 POLR3C NCBP2L PARG WNK1 CAMK2D
RPA1 HNRNPK MPZL1 NDUFAF5 RPL15 ACAD10 MKI67 DNAJA1 TIGD4 RAB6C RFX8 GAB4 LNP1 IK CILK1 TMEM97 PAFAH1B1 MGST2 ANKRD16 TBCCD1 ATP10D POM121B EEA1 TMEM70 ATP5F1E
ORC3 NAXD GGPS1 SEC11A RBM43 MCPH1 DEGS1 CCDC170 H3-3A UVSSA PPM1D HYLS1 TATDN3 SLC30A9 PPP2R2A ARFIP1 ANKIB1 RIDA NEMP2 ANP32E USP38 FBXW2 NDFIP1 RBM15B DR1
NDE1 MCFD2 ZNF346 CHD2 PRRG4 CRLS1 DNAJC27 CHMP3 CUL4A NDRG1 SRSF9 SUPT6H SNX1 ATP11B NRROS ERLEC1 TMEM117 IFNAR1 MASTL DCAF13 CNOT2 SQLE PGAM5 ZBED5 PIGK
SNRNP40 LRR1 MRPS27 KANSL1 MRPL40 ERCC6L2 C8orf44-SGK3 IFT74 BAG1 CDK5RAP1 PEX13 PLAU ANKHD1 LEMD3 BTBD7 ISL2 MRE11 DNAJC7 SUCO ATG16L1 ZNF286A LDHA TNFRSF10D FBXO34 PLEKHA3
TRAPPC11 RPS20 SUPT20H USP37 IARS1 ELOC MANBA PITPNC1 ARHGAP10 NIPSNAP3A EMC7 RPRD2 SCMH1 STAG1 GLS SLC10A7 SCAMP1 HNRNPR ELP1 KCNN2 SLF1 ATAD2B ADAM10 ANKRA2 TTC32
GNPAT DPY19L4 RPL36AL SMARCC1 PAPOLA CERS2 EIF4G2 ANKHD1-EIF4EBP3 NAP1L1 IKBIP HADH GABPA AEBP2 CTAGE6 SNX4 SLF2 PITX1 NDUFAF6 EFCAB5 TAP2 ACBD6 RIF1 MOB1B CLASP1 CEP76
FILIP1L BAG6 DSCC1 HEBP2 EXOSC8 PLEKHJ1 PURA ACOT13 RFX3 APOM ANO6 BRD9 GSTCD WAC TGIF1 PTGR3 FBXO43 B3GNT7 ZBTB4 DAP3 ORC4 CCDC25 RBBP5 SOS2 KRIT1
KIAA1328 CPT1A SASH1 MAP1LC3B ATAD5 TXNL4A PRKAG2 MFSD11 INTS6 ACBD3 FNTA POMP PLXND1 MOCS3 ECHDC1 CDPF1 PPP2R5A SPOPL KATNAL1 IL17RA OTULIN PKD2L2 TOMM20 CALM2 CDCA8
P2RY2 SMAD7 BUB3 KIF20B WDR74 PRP4K AP4E1 APPBP2 RBM34 RO60 RGL1 ZNF143 TTK GON4L RB1 DNAJC25-GNG10 ANKRD46 CUL3 MGAT2 ERBIN CASP3 MED13 ROMO1 LIN9 COPB2
ATP8B4 RESF1 FBXO9 TLR2 GPR75-ASB3 IKZF5 PSMB9 MRPL44 SSH2 BRD2 POLR3K AKAP10 TDP2 PACC1 NUDT9 WDR53 IRAK3 PCNX4 SPATS1 TRAPPC4 RPS13 SLC30A7 CKAP2L NIP7 SLC38A1
ABITRAM UQCRH TXNRD1 FNDC3B TBK1 APLP2 CARS2 ATAD1 ST8SIA6 TRAPPC13 DNAJC3 GPBP1 POLR2K SLC39A6 GFPT1 AAK1 MIS18BP1 PREX1 MAGT1 THOP1 HENMT1 ARL6IP6 SIRPA CEBPG TAF12
JTB TCF4 DERL1 MYD88 PHLDA1 HTR7 CSPP1 NUDCD2 GALNT6 NFS1 COPA UTP3 TBX20 PPIP5K2 ACTL10 PPP1R12A ERP44 KIF18A PYGL DENND4C VPS29 MINDY2 ARHGAP11A LEPROTL1 MPHOSPH9
SLAIN2 PCMT1 HMGN1 KLHL7 DGKZ CORO1C ABCE1 PDZD8 MAP2K5 THAP2 QRSL1 EMILIN2 AGO3 DDX19A DGKE UTP15 RETREG3 SGK3 CPQ ABHD18 LRRK1 DNAJC24 DYNLT2B NUP43 PIGX
PTBP2 POM121 CDKN1B YAE1 FAM161B COPS2 CHERP SF3A2 RPL37 COPS5 DLST RSRC1 HDGF CASS4 ZCCHC17 PPP2CA KEAP1 LRCH1 ARIH2 APMAP EVI2B MFAP1 POLK MRPL18 PPP1R3D
UNK HMBOX1 PTRHD1 RAB31 ITGB3BP FUT4 TBCC NDUFS1 B2M KMT2E LMBRD2 YBX1 GCN1 ARHGAP15 FEM1B VGLL4 FKBP7 HRH2 HNRNPA1 UQCC3 FUBP1 EXOSC3 MRC2 HS2ST1 MRPL22
DPY19L3 GNAI3 RCBTB2 OTUD4 CCDC47 LYAR VAV3 RMI1 ZC3H15 NAA50 WDPCP METTL15 USP24 TMEM233 TADA2A SLTM ITGB1 RPN2 ATF1 TMCO1 SOCS4 HELQ RAP1B MTERF4 OAZ1
G3BP2 CEP170 ZNF655 UBA7 SMIM13 CTAGE8 METTL15P1 BFSP1 RNF115 LNPEP PHIP TNKS ING1 ZNF174 JAK2 UBA2 TNIP1 CAPN7 MFSD1 NCK1 HILPDA ARFGEF1 NMRK1 UTP23 PEX2
ANAPC1 PSMD14 TMEM170B ANKRD49 SREK1IP1 PIGB CCDC122 AGPAT5 LMO2 MRPS23 ZCCHC2 PPP1R27 CCNE2 ATOSA KLHL28 RAB11FIP2 ASPH NOA1 USP15 SLC12A2 MTDH PTCD2 ZCCHC9 OSBPL8 MLH1
AP4S1 DRG1 MOGS FNBP4 WDR5B PKIB ANKRD13A LNX2 CSNK1A1 PRKDC E2F7 NKIRAS2 NAA15 UBA3 NDUFAF7 SMARCE1 GNG5B MCM6 CIBAR1 COX7B ADIPOR2 MBTD1 ANXA2R ATAD2 TUBG1
C2CD5 NSD3 NDFIP2 TCF12 NCSTN TOMM70 STARD4 NCOA2 RFX7 TBC1D5 SAMD13 MYL12A FBXW7 RAD23B YWHAZ SMYD4 SFI1 DGKA NIPBL PSMC2 NIPSNAP3B HIF1A NUP88 MRPL57 MRPS31
PPP3CC UVRAG SDF2 NUCLEOLIN VRK3 RHNO1 FBXO22 SPRTN CDK19 MPPE1 ABHD13 LAIR1 HEXIM2 IRF2BP2 SCCPDH ANAPC10 HIPK3 ATXN7 ZBED4 NFKB1 CPSF2 PM20D2 SLC43A1 SMIM26 GPALPP1
DYNLT5 CBX5 MAML1 FKBP5 PTGFRN POLR3G ARRB1 GLUD2 CEBPD FOXM1 SLC35A3 PIGP HSDL2 PCMTD1 NRF1 BCL2L10 NUDT4 RNPS1 SESN1 YY1AP1 NSA2 PCYT1A ATP5PF MOB4 TRMT11
TYW1 MNAT1 DRAM2 MOB1A PTPN12 VPS36 CYRIB ZC3H7B PSME3IP1 AHCTF1 SNX13 WDSUB1 MAT2A HARBI1 GPR183 COX15 USP18 PBRM1 YBEY ERMP1 TSTD2 TERF2IP PSMA7 KLHDC1 FOXN3
SEC24B PARK7 PPP2R3C NCALD CCPG1 FOXN2 PTMA ARID1A WAPL SP3 PHTF1 UBR5 PLPP5 RSF1 DCP1A ANP32B FAM227B DARS1 SOD2 ZNF836 HSPA1B SLC11A2 INVS BACH1 WIPF1
ST13P4 MTHFD1 HSPA5 PHKB KCNK10 IFT80 MBLAC2 B3GALNT2 PBK VIRMA STXBP3 IL10RA TAF4 PANK1 MAD2L1BP LSM5 PAIP1 PEX6 FBXL3 ZBTB33 PARPBP FAM91A1 TMX3 CBFB CCDC88A
DDHD2 POLR3D FBXO36 PSMG2 THAP4 LSM12 SMAD6 RNF139 ATG4B PGGT1B ATG10 DCPH1 HNRNPUL2 MDN1 SERPINI1 VPS4B COMMD10 RNF103-CHMP3 DYNLT2 GPAT4 SAFB2 DNAAF10 WRAP53 RNF19A MRPL39
ARL6IP5 MIF4GD EIF1AD PLK4 ZNF696 CHCHD1 SERINC2 WASL NUDT19 DMXL1 SCAF4 TIMMDC1 TFRC RICTOR CCNK TCTN1 PNRC1 HEXA GATC GTPBP1 GMCL2 DTYMK ACBD5 IRX5 HEATR5B
G3BP1 UBN2 MRPS16 PCNA TCP1 STT3B BCAP29 YAF2 GNA13 TLK1 TSLIG1 ARF6 HSPA8 STRAP PROCA1 PSME4 TAF2 SEC23A COLGALT2 USPL1 EFCAB7 FAM151B BZW1 ERLIN1 CLOCK
RSRC2 APIP TEFM FAM120A NSL1 VPS13B CNOT6L STRN3 B4GALT5 YWHAE FBXL17 PREPL DDX55 GLT8D1 ACADSB RNF4 GXYLT1 EP300 ESCO2 REL CMPK1 WDR27 UQCRHL TMEM248 DTX3L
AURKA CDCA2 PEBP1 PPP4R3A CCNYL3 SERPINB6 WDR12 PAG1 ADGRA2 MFAP3 SMIM15 KCTD3 WDHD1 ROCK1 DIS3L2 THOC7 GDAP2 COG8 HAAO PPHLN1 FBXW4 NDUFB9 OIP5 CLK1 MORC3
RIGI RWDD4 EAF2 SEC31A CTCF MAN1A2 GTF3C6 ST3GAL1 PIGN TUBA1C PLAC8 KLHL20 ADPRM TRNT1 ZFP91 ZNF473 THAP11 GTF3C4 OSTF1 ABHD12 HLX UEVLD MLLT10 CERT1 OXR1
PHYH CGAS PDGFC TMEM50B HOOK3 MON2 ST13 ODR4 UBE2W TRMT6 MAP3K4 E2F3 BAG5 FOXP1 ARHGEF7 BAG4 INKA2 B4GALT1 OSGIN2 PSMD5 CARF ACY1 ATR CISD2 IMMP1L
PXK MTRFR SETD3 OCIAD1 NAA11 PDF MPC1 HMMR BEND6 OSR2 ZSCAN26 PMS1 LRRC41 TACO1 DEPDC1B TRIM23 TTC3 ARPC5 KPNA4 DST UNC79 SRSF1 ARF4 NFE2L2 LETMD1
UTP18 RNF38 RMND1 AKAP1 CEP44 MAGOHB TUBD1 AKAP9 ZFP36L2 ELMO1 SNURF POLQ TIPARP CFL2 SCARB2 MRPL9 RNF145 PRKAR2A PMAIP1 EEF1AKMT2 SRRM1 SMCHD1
